Gene set: Human bocavirus 1 capsid protein
Species: Homo sapiens
Database: Enrichr library Virus-Host PPI P-HIPSTer 2020
Set type: human proteins that interact, or are predicted to interact, with a virus or viral protein
Resource: http://phipster.org/

Genes (22):
- KIR3DS1 (killer cell immunoglobulin like receptor, three Ig domains and short cytoplasmic tail 1)
- YWHAZ (tyrosine 3-monooxygenase/tryptophan 5-monooxygenase activation protein zeta)
- YWHAQ (tyrosine 3-monooxygenase/tryptophan 5-monooxygenase activation protein theta)
- NPM1 (nucleophosmin 1)
- YWHAB (tyrosine 3-monooxygenase/tryptophan 5-monooxygenase activation protein beta)
- YWHAH (tyrosine 3-monooxygenase/tryptophan 5-monooxygenase activation protein eta)
- ARHGEF4 (Rho guanine nucleotide exchange factor 4)
- BRCA1 (BRCA1 DNA repair associated)
- B2M (beta-2-microglobulin)
- CTNNB1 (catenin beta 1)
- YWHAG (tyrosine 3-monooxygenase/tryptophan 5-monooxygenase activation protein gamma)
- GRB2 (growth factor receptor bound protein 2)
- AP2A1 (adaptor related protein complex 2 subunit alpha 1)
- SRC (SRC proto-oncogene, non-receptor tyrosine kinase)
- YWHAE (tyrosine 3-monooxygenase/tryptophan 5-monooxygenase activation protein epsilon)
- SFN (stratifin)
- STAT3 (signal transducer and activator of transcription 3)
- ATM (ATM serine/threonine kinase)
- CD8A (CD8 subunit alpha)
- LILRB2 (leukocyte immunoglobulin like receptor B2)
- FN1 (fibronectin 1)
- STAT1 (signal transducer and activator of transcription 1)
